Organism: Homo sapiens
Source: Harmonizome dataset DGIdb Drug Targets 2026
Set type: drug
Association: protein-drug associations by data aggregation and curation
Measurement: association by data aggregation

Genes (21):
- TUB (TUB bipartite transcription factor)
- PGR (progesterone receptor)
- TUBB (tubulin beta class I)
- TUBB3 (tubulin beta 3 class III)
- TUBB1 (tubulin beta 1 class VI)
- ESR2 (estrogen receptor 2)
- ERBB2 (erb-b2 receptor tyrosine kinase 2)
- TUBA3E (tubulin alpha 3e)
- TUBA3C (tubulin alpha 3c)
- TUBB2B (tubulin beta 2B class IIb)
- TUBA1C (tubulin alpha 1c)
- TUBB4A (tubulin beta 4A class IVa)
- TUBA4A (tubulin alpha 4a)
- TUBB6 (tubulin beta 6 class V)
- TUBB8 (tubulin beta 8 class VIII)
- TUBA1B (tubulin alpha 1b)
- TUBA1A (tubulin alpha 1a)
- TUBB4B (tubulin beta 4B class IVb)
- TUBB2A (tubulin beta 2A class IIa)
- ESR1 (estrogen receptor 1)
- CYP3A4 (cytochrome P450 family 3 subfamily A member 4)

Set: IXABEPILONE
Link: https://dgidb.org/results?searchType=drug&searchTerms=IXABEPILONE
